Phenotype: abnormal meninges morphology
Species: Mus musculus
Database: Mouse Genome Informatics, Mammalian Phenotype annotations of single-gene genotypes
Description: any structural anomaly in any of the membranes covering the spinal cord and brain, including the dura mater (external), arachnoid (middle), and pia mater (internal)
Identifier: MP:0005623
Parent terms: is a abnormal nervous system morphology
Child terms with annotated genes: abnormal brain meninges morphology (10); abnormal subarachnoid space morphology (1)

Genes whose perturbation gives this phenotype (5):
- Fkrp (fukutin related protein): Fkrp<tm1Scbr>/? PMID:26306834
- Foxc1 (forkhead box C1): Foxc1<hith>/Foxc1<hith> PMID:17715063
- Lamc1 (laminin, gamma 1): Lamc1<tm1Umr>/Lamc1<tm1Umr> PMID:12122064
- Pomgnt1 (protein O-linked mannose beta 1,2-N-acetylglucosaminyltransferase): Pomgnt1<tm1.1Cfg>/Pomgnt1<tm1.1Cfg> PMID:26306834
- Psen1 (presenilin 1): Psen1<tm1Bdes>/Psen1<tm1Bdes> PMID:10421573

Further genes annotated to more specific terms (8):
Arhgap31, Col4a1, Fli1, Glrb, Hic1, hy1, Hydin, Prf1
